Organism: Mus musculus
Source: MSigDB 2026.2.Mm, GO biological process

Members (1459):
Nuggc, Myod1, Lncbate10, Shmt1, Htt, Cav3, Nos2, Samtor, Slc23a2, Prmt1, Gas6, Map3k7, Zfp592, Cpe, Opa1, Scnn1b, Irs4, Rhoa, Atp6v1g1, Mir320, Rad51, Arpc2, Glp1r, Atp7a, Foxo3,
Ccl19, Cd80, Mir369, Slc12a2, Rab10, Pex12, Shc1, Plscr1, Chrna7, G6pc1, Lilrb4a, Mir26b, Nod1, Tcf7l2, Appl1, Fes, Tsc2, Trib3, Irak3, Map3k5, Mir22, Irf8, Tnfrsf1a, Atp6v1c1, Crtc3,
Cdk16, Hrh3, Cacnb1, Birc5, Mir199a-1, Mir410, Cacna2d1, Ptgfr, Drd1, Pink1, Fbxo32, Ptprn, Smad4, Inhba, Stap1, Drd2, Defa2, Acod1, Recql5, Nqo1, Lbp, Rpe65, Tgm2, Gm45837, Mirlet7g,
Cyfip1, Inppl1, Aldh2, Ins2, Fos, Ace, Socs7, Rgs9, Setx, Crhr1, Folr2, Nfkbiz, Alk, Spidr, Cr2, Bace1, Gclm, Cbx8, Pcna, Phex, P2ry4, Gm527, Postn, Plcb1, Myb,
Appl2, Srebf1, Mir125a, Slc26a6, Stk25, Map1b, Slc8a3, Dynll1, Htr3a, Pim3, Kbtbd2, Uchl3, Il1a, Il1f10, Tbxa2r, Gnrhr, Myog, Sesn3, Zfp106, Sos2, Abcg1, Irgm2, Cxcl2, Plscr3, Sik2,
Smad3, Mgarp, Rb1, Trem2, Trim63, Net1, Slc2a8, Agtr1a, Mir24-2, Nucb2, Rnf4, Pten, Snai2, Tlr4, Rorb, Kcnk2, Lonp1, Stim1, Rapgef1, Eif4e, Psap, Mir382, Txndc2, Hagh, Myt1,
Npr2, Cyp11b2, Atp2b4, Ces1a, Crtc2, Atp1a3, Otop1, Prkca, Fbp1, Grip1, Chrng, Leprot, Becn1, Rxrb, Rab11b, Prkn, Mb, Nucks1, Ncoa2, Jup, Aqp4, Havcr2, Sipa1, Irak2, Pjvk,
Ly6g6d, P2ry12, Bmp6, Gpr27, Fpr3, Rhox13, Il6, Keap1, Slc27a1, Adamts13, Adrm1, Prkdc, Gprin3, Mmp14, Mir9-1, Mup11, Anxa1, Mapk7, Mirlet7a-2, Ppp3ca, Lars1, Kcnmb1, Dnmt3a, Il18rap, Cpt1a,
Tat, Gstp1, Mir130a, Capn1, Tnfrsf1b, Dnai1, Dpep1, Ogg1, Akap8, Ern1, Hcn4, Mbd5, Sorbs1, Nfkb1, Chrm4, Epha5, Mif, Foxc2, Trarg1, Pdgfb, Mir199a-2, Dhx36, Pou4f2, Sox4, Irak1,
Ptgdr, Ppp3cb, Hmgb1, Ppm1e, Trex1, Cat, Prdx1, Hmgcs2, Met, Gbp10, Ffar3, Cebpe, Ly6c2, Cxcl15, Akr1a1, Pex14, Malt1, Gpr39, Ptpmt1, Pax2, Akap9, Ssh1, Pde4d, Zfand1, Ankk1,
Lrrk2, Ncoa6, Smo, Zfp580, Atox1, Cul7, Prdx5, Ednrb, Afg3l1, B2m, Gpr21, Rarres2, Traf6, Prkcq, Chrm2, Mtor, Esrra, Prkaca, Mir431, Htr2b, Stc1, Mir362, Trp53inp1, Ghrl, Grk2,
Ripk1, Crkl, Cacna1e, Fyn, Ltk, Mrc1, Socs2, Ncoa1, Ugt3a1, Wnt1, Nr3c1, Stambpl1, Gpr37, Usf1, Ptpn22, C1qtnf12, Cacng4, Klrk1, Nrxn1, Ahcyl1, Ankrd26, Spi1, Dapk1, Mir433, Socs1,
Tlr9, Gclc, Rps6ka2, Wdtc1, Glrx, Mir3099, Cxcl9, Psca, Mir544, Inhbb, Gdap1, Ucp2, Rab11fip5, Apob, Arhgef2, Nkx6-1, Srf, Ep300, App, Ddx18, Mir194-1, Smarcb1, Trpa1, Rab8a, Mir15a,
Pik3cg, Fbn1, Smpd3, Slc9b2, Dennd4c, Trim12c, Yap1, Mir9-3, Krt13, Il36g, Spon2, T, Myh9, Defb21, Grb2, Aplp1, Htr1a, Nr4a2, Fancb, Lin28a, Agt, Pdxp, Mir666, Chrm3, Kif18a,
Bcr, Aanat, Adipor1, Stat1, Prdm1, Add1, Tnip2, Klf9, Vamp2, Mir3072, Apoa4, Adipor2, Rhob, Rapgef2, Il12b, Ltf, Cyp26a1, Tnip1, Mir383, Pcsk9, Mapk1, Scimp, Jak2, Adcy10, Ceacam2,
Prkcd, Ptger2, Ncl, Oprk1, Syk, Crh, Paf1, Mir500, Csk, Mir217, Sri, Marcks, Gnaq, Ndufaf2, Cldn1, Mir200c, Aldh1a1, Lrp6, Osr1, Rpl32, Mfn2, Sp1, Drd4, Ppard, P2rx3,
Dhfr, Rptor, Il36rn, Mup5, Nfe2l2, Cps1, Lyn, Chrm1, Ly6g6e, Oxct1, Trim41, Cacna2d3, Pip4k2b, Castor1, Lep, Mup2, Inpp5k, Pck1, Il36b, Hif1a, Fer, Pnkd, Esd, Pde3a, Mir532,
Serpinf1, Trim30a, Mir29b-2, Cmpk2, Eif4ebp2, Lrp1, Syt4, Adh4, Adcy3, Cd14, Abcc8, Palm, Bcl10, Dmtn, Gsk3a, Zfp277, Gbp2, Ogt, Pdgfra, Cdc5lrt9, Mir494, Htr4, Scnn1g, H2az1, Raf1,
Apc, Rdh11, C2cd2l, Rgs10, Stat5a, Usp8, Ptpn11, Mapk14, Mir496a, Pnoc, Ube2d2b, Shoc2, Actb, Sco1, Pycard, Aldh3a1, Abl1, Cyp26b1, Hcn2, Kcnk16, Zfp36l1, Ptk2, Dgkq, Pf4, Arid5a,
Ppp5c, Gna15, Ankzf1, Igf1, Cdc73, Gch1, Mir425, Sesn1, Cib2, Irs1, Pdgfrb, Hnrnpd, Hk3, Axl, Romo1, Rfx6, Drd3, Echdc3, Trpc1, Hpca, Npas4, Adcy2, Pex10, Ripk3, Pdx1,
Hspa8, Psen1, Mir337, Mir501, Cdh1, Epha3, Ndufa13, Kat5, Agtr1b, Ip6k2, Adam15, Ccl21b, Actr3, Mir16-2, Egr1, Mir184, Gbp2b, Mat2a, Pawr, Wnt10b, Sash1, Glrx2, Grin3b, Lmbrd1, Upf1,
Mir27a, Obp2a, Ndel1, Chrm5, Ppif, Vcp, Hcn3, Ptprk, Ccl28, Nprl2, Apoc3, Ncf1, Tcam1, Chrnb3, Ngfr, Blvrb, Mir10b, Snx6, Nr4a3, Ptpn2, Rbx1, Mir181c, Htr3b, Atp6v1d, Ngb,
Cxcl3, Slit2, Irgm1, Oxr1, Twf2, Trpm2, Tifab, Ly6f, Pxn, Klf5, Ret, Ccr7, Oser1, Top2b, Larp1, Mapk3, Ywhag, Actg2, Pde8b, Gbp5, Atp5po, Dab2ip, Cftr, Pik3r2, Tnf,
Rgs4, Hand2, Bcar3, Agtr2, Pde4b, Esr1, Agap2, Ghsr, Stat5b, Rps6kb1, Gh, Sox10, Mgst1, Crk, Afg3l2, Bglap3, Ptk7, Nos3, Hmga1, Cd180, Fcgr4, Foxa1, Sox9, Ugt3a2, Mir654,
Ins1, Comt, Slc6a4, Ptk2b, Zfp703, Akt2, Zbtb20, Sod3, Baiap3, Slc7a5, Mir345, Hnrnpu, Cdk4, Car2, Cx3cl1, Prkcz, Elk1, Tgfb1, Il1b, Pabpn1, Ramp3, Irs3, Vcam1, Gpr173, Cul5,
Plscr4, Sidt2, A1bg, Pdgfd, Ncam1, Vps35, Rbfox2, Camk2a, Rab11fip2, Ppp1r1b, Oprm1, Atp6v0e, Stat3, Ezr, Sorl1, Ghrhr, Ucn2, Cyba, Icam1, Nr1h4, Ruvbl2, Sirt6, Chrna9, Egfr, Cdk19,
Klf7, Ager, Plekha1, Insig1, Aqp1, Mtdh, Brca1, Stra8, Hcn1, Prdx2, Prkcb, Gna11, Mef2c, Tesc, Slc27a4, Insrr, Kank2, Prdx3, Nppc, Rxra, Zfp683, Mir155, Mir23b, Rplp0, Mir202,
Gdf15, Ceacam1, Osbp, Pih1d1, Trap1, Mir484, Ces1f, Ednra, Ly6g, Cflar, Gpr68, Apoa2, Drd5, Hdac2, Glra1, Mup3, Atp2b1, Kank1, Fam114a1, Sorbs2, Cd200, Mup1, Mup4, Kif5b, Nod2,
Stx4a, Ar, Mir466b-3, Cdk1, Gnas, Fancc, Cxcl5, Itga2, Hsph1, Plaa, Sin3a, Pik3r1, Grin2d, Cd84, Chrna6, Phc1, Slc25a33, Btg2, Kcnk10, Smarcc1, Jagn1, Mir543, Chrne, Gabrb3, Mir139,
Mir181a-1, Slc2a2, Il12a, Mir466e, Klf11, Myo5a, Umodl1, Edn1, Hdac6, Cyp7a1, Hras, Atp5f1a, Ppara, Esr2, Pde3b, Ankrd13c, Hdac9, Mir466c-1, Rela, Pex2, Gatd1, Igf2, Id3, Pdk2, Tbc1d1,
Sirt1, Tyrobp, Ptger3, Sstr1, Ctnnb1, Mir30d, Gcgr, Slc25a39, Fdx1, Akap6, Camp, Aqp9, Slurp2, Timeless, Gpbar1, Ptprn2, Ptpn6, Lmnb1, Lpl, Creb1, Cxcl13, Mpo, Hcfc1, Ly6h, Atm,
Park7, Casr, Brsk2, Mir154, Nlrp3, Hoxa2, Slc1a3, Gnal, Ntrk3, Zfp36, Foxa2, Meiosin, Mstn, Msx2, Ldlr, Irs2, Vim, Got1, Chrna5, Pck2, Actn2, Nherf1, Atp6v1a, Reg1, Igf1r,
Foxo4, Ect2, Gsk3b, Tra2b, Nfatc4, Mir107, Pdcd4, Osbpl8, Hsf1, Mir339, Penk, Mir10a, Kcnb1, Cdk2, Gper1, Ly6c1, Cdk5, Errfi1, Mt1, Pex5, Cd86, Mir181b-2, Fcgr2b, Kcnj11, Mir23a,
Mpc2, Hadhb, Ldoc1, Lpin3, Nfkbia, Pip4k2a, Traf2, Fam210b, Rock1, Ly6i, Slc39a9, Cd68, Tmigd1, Tiam1, Mtcl2, Htr6, Snx5, Trpm5, Ccl27a, Eef2k, Jund, Socs3, Mir26a-2, Nfkbil1, Selenot,
Fdx2, Selenos, Vsnl1, Srsf5, Htr2c, Gpld1, Epsti1, Vps54, Efnb2, Nptx1, Kdm6a, Rorc, Alas1, Tgs1, Gkap1, Bmp4, Htr2a, Fshb, Gnai2, Slc2a4, Brinp2, Cacna1c, Crygd, Sbno2, Nr1h3,
Ripk2, Castor2, Rarg, Nmur1, Mir30c-1, Eny2, Gbp6, Nr1d1, Mir152, Ly6g6g, Gpr37l1, Ahsg, Mir466p, Cd6, Vdr, Plscr2, Ambp, Adgrf1, Grb10, Rab34, Map4k4, Ddx11, Lpin1, Stxbp4, Xbp1,
Klhl22, Kcnk4, Cybb, Ffar2, Folr1, Bglap2, Mapk9, Mir182, Hnf1a, Anxa5, Rangap1, Mir224, Gnb5, Ccdc186, Il18, Mir486, Slc9a1, Pde4c, Prkar1a, Tnfaip3, Sstr2, Srsf3, Rack1, Map4k1, Uso1,
Nrip1, Rora, Mzb1, Bcar1, Mir30e, Trim30d, Itgb3, Ghr, Map2k3, Ddias, Fxn, Hdac8, Pkm, Rnf146, Klf15, Slc2a5, Neurod1, Cyp27b1, Atp6v0c, Adrb2, Ces1e, Serpina12, Ankrd1, Ren1, Mir466b-1,
Akap7, Arrb1, Gpx1, Klf16, Gata4, Mettl21c, Defa3, Ctr9, Erfe, Cdkn2a, Acaca, Rraga, Ctsg, Myo1c, Prkci, Scarb1, Phip, Mir205, Mir539, Igfbp5, Pip4k2c, Trpm4, Rac1, Mir598, Capn2,
Mir296, Mmp3, Mmp8, Cacna1d, Nfkbib, Pik3r3, Mir376a, Gata1, Ddit4, Ptpre, Tlr6, Mt3, Ptpra, Cd55, Unc13b, Prpf8, Ncoa3, Mir487b, Slc5a5, Ptafr, Top1, Sfrp1, Adra2a, Apex1, Mir342,
Cxcl16, Or51e2, Cdk5r1, Mrgpre, Efna5, Bglap, Cyp24a1, Mir210, P2rx4, Chrna1, Mir293, Pla2g6, Atp6v1f, Rasd1, Chrnb4, Ptprj, Defb25, Nppa, Aldoa, Xpo1, Tlr1, Ubr1, Akt3, Ptk6, Sirpa,
Sgk1, Adipoq, Hrh4, Sos1, Abcg2, Ccs, Gria2, Itpr3, Rock2, Ephb2, Ryr3, Irf1, Btk, Epha4, Star, Cdc5lrt8, Crygf, Zbed6, Sh2b2, Atp6v0a2, Bad, Tunar, Mmp2, Hmgcr, Ubr5,
Slc1a2, Crhbp, Cfl1, Hgf, Akt1, Ptger4, Tet1, Aqp2, Snrnp70, Mir9-2, Ifng, Slc1a1, Tlr2, Cx3cr1, Gck, Src, Abca1, Hsp90aa1, Gnao1, C1qtnf9, Csrp3, Igtp, Sybu, Git1, Cdc6,
Nme8, Mir467d, Cygb, Orai1, Adcy1, Lrp5, Fshr, Nfe2l1, Tead2, Cebpb, Dnm2, Aacs, Tnfsf4, Lpar1, Tead1, Abcc9, Cpeb2, Trim5, Rps3, Pld2, Nck1, Mir181a-2, Adam9, Mlxipl, Grb14,
Map2k7, Plcg2, Bpi, Kcne1, Apoa1, Parp1, Trpc6, Tyk2, Adprs, Pcgf2, Smyd3, Brinp3, Osbpl7, Tns2, Map2k1, Mir30c-2, Tnip3, Ly96, Mapk13, Cdc5l, Cav2, Rap1gds1, Mir466, Taar1, Gna14,
Rps6, Kcnc2, Jun, Rapgef3, Mir7-2, Mir30a, Fbxw8, Rap1a, Camk2n1, Rps6kb2, Golph3, Mir409, Casp7, Mir466b-2, Cst3, Prnp, Lypd1, Ide, Slc12a6, Rab31, Kdm6b, Trp53, Scnn1a, Sgcb, Mir7b,
Bnip3, Mapk8, Irf5, Mir24-1, Nr4a1, Six1, Pdk4, Crtc1, Irf3, Mir98, Mir376c, Pak1, Itga4, Fto, Ucp1, Fabp1, Pik3ca, Ang2, Prmt5, Eif4ebp1, Abca12, Kmo, Glp2r, Ptprf, Capn10,
Large1, Rhoq, Fpr2, Vwa2, Fut7, Rab13, Pparg, Itpr2, Aicda, Brinp1, Pde1c, Htra2, Atp6v1h, Cpeb1, Nr3c2, Cga, Wnt5a, Slc30a10, Klf4, Dag1, Pdpk1, Igfbp1, Adcy6, Adcy5, Chrna2,
Prkaa2, Sphk1, Cyp1b1, Mir147, Snw1, Mir381, Mir200a, Ddr2, Mir495, Cul3, Mir194-2, Aldh1a7, Trim30c, Agtrap, Mir301, Anxa7, Rap1b, Mir145a, Il36a, Calcrl, Pkd2, Chrnd, Trpv1, Zbtb7b, Gucy1b1,
Tshr, Ncoa5, Nono, Rara, Mir150, Mir379, Mir30b, Ccl2, Ptch1, Col1a1, Hoxa1, Cd55b, Glra2, Rgs8, Sesn2, Pdia3, Cbs, Map2k4, Ireb2, Mir7-1, Slc26a3, Spp1, Slc12a7, Txn1, Ccnb1,
Mapkap1, Hmgn3, E2f1, Mir26a-1, Ache, Prkaa1, Oaz1, Ticam2, Dtnbp1, Gnai1, Cyp11a1, Mir223, Cartpt, Casp9, Kat2b, Mir466b-8, Apoe, Pklr, Rbm4, Mir377, Mir146b, Glra3, Slc38a2, Ncstn, Mbd2,
Slc25a12, Ezh2, Flna, Piwil4, Blm, Atg7, Rpl23, Ccdc62, Plec, Ubr2, Med1, Klf2, Pou4f1, Lancl2, Cfh, Tbx1, Ppp1r9b, Trib1, Fbln5, Dnmt1, Tspo, Mlc1, Stat6, Tut4, Mir192,
Abcb4, Mir142, Sod1, Sgms1, Gdnf, Lynx1, Shpk, Ptger1, Ctnna1, Cacna1a, Lpin2, Gfi1, Usf2, Mir146, Abcc1, Jak1, Atp6v0d1, Pim1, Slc39a14, Mdm2, Haghl, Htr7, Klf3, Ctsd, Foxe1,
Mir667, Adcy8, Mir143, Hes1, Ifnb1, Lgmn, Nmu, Ly86, Nadk, Hsp90b1, Trim24, Myd88, Casp1, Mn1, Adcy7, Lepr, Glo1, Gja1, Syt13, Chrna3, Gbp3, Pdk3, Itpr1, Lhcgr, Ppef2,
Cactin, Tirap, Agap3, Kcnq1, Atp6v0b, Endog, Ahr, Irak4, Mir208b, Zc3h12a, Chrnb1, Mir511, Insr, Ass1, Gprc6a, Mir193a, Ptpn1, Cdon, Cryge, Prkce, Rdh12, Akr1c18, Dgat2, Ccna2, Pdcd10,
Chrna4, Insig2, Lcn2, Jak3, Rragd, Mir140, Eprs1, Ccl7, Avpr1a, Mir29b-1, Mrgprh, Mir21a, Yes1, Oprl1, P2ry6, Chmp5, Tbx2, Ryr1, Zdhhc7, Mir29c, Sphk2, Foxo1, Pid1, Trerf1, Mir350,
Gpam, Lcor, Grm5, Rnf7, C2cd5, Ccl21a, Cxcl10, Mir323, Mir376b, Car3, Blvra, Ercc6l2, Mas1, Gpr155, Cers1, Pex13, Foxp1, Mir672, Prkd1, Crhr2, Mtr, Trim72, Litaf, Serpine1, Abl2,
Nedd8, Por, Ehmt2, Col6a1, Ly6e, Slc8a1, Chrna10, Gcg, Cav1, Fkbp1b, Syap1, Ly6a, Ccr5, Mir29a, Adh5, Cd300lb, Aldh1a2, Amigo1, Smarcd1, Il10, Thbs1, Chrnb2, Cd36, Smarca4, Ticam1,
Nr2c2, Slc29a1, Ly6g2, Tbc1d4, Gpd1, Sod2, Enpp1, Timp1, Hmgb2

Set: GOBP_CELLULAR_RESPONSE_TO_OXYGEN_CONTAINING_COMPOUND
cellular response to oxygen-containing compound
Exact source: GO:1901701
